Organism: Homo sapiens
Source: Harmonizome dataset Pathway Commons Protein-Protein Interactions
Set type: interacting protein
Association: protein-protein associations from low-throughput or high-throughput protein-protein interaction data
Measurement: association by data aggregation

Genes (127):
- TSC22D1 (TSC22 domain family member 1)
- ZFP64 (ZFP64 zinc finger protein)
- RAP1B (RAP1B, member of RAS oncogene family)
- EZH2 (enhancer of zeste 2 polycomb repressive complex 2 subunit)
- PAFAH1B3 (platelet activating factor acetylhydrolase 1b catalytic subunit 3)
- TCF7L2 (transcription factor 7 like 2)
- FOXA1 (forkhead box A1)
- WDR26 (WD repeat domain 26)
- BID (BH3 interacting domain death agonist)
- IL6ST (interleukin 6 cytokine family signal transducer)
- HES6 (hes family bHLH transcription factor 6)
- FXYD6 (FXYD domain containing ion transport regulator 6)
- PEX2 (peroxisomal biogenesis factor 2)
- GRB7 (growth factor receptor bound protein 7)
- ATN1 (atrophin 1)
- NLK (nemo like kinase)
- GSK3B (glycogen synthase kinase 3 beta)
- HNF1A (HNF1 homeobox A)
- DTL (denticleless E3 ubiquitin protein ligase adapter)
- VENTX (VENT homeobox)
- POLB (DNA polymerase beta)
- ARL3 (ARF like GTPase 3)
- APH1A (aph-1A gamma-secretase subunit)
- GSTM4 (glutathione S-transferase mu 4)
- CDKN2C (cyclin dependent kinase inhibitor 2C)
- PCDHA4 (protocadherin alpha 4)
- SIX1 (SIX homeobox 1)
- PRDM1 (PR/SET domain 1)
- FUBP1 (far upstream element binding protein 1)
- SUZ12 (SUZ12 polycomb repressive complex 2 subunit)
- CDK1 (cyclin dependent kinase 1)
- SIRT1 (sirtuin 1)
- RERE (arginine-glutamic acid dipeptide repeats)
- EN1 (engrailed homeobox 1)
- SIX4 (SIX homeobox 4)
- TLX1 (T cell leukemia homeobox 1)
- HLA-DQA1 (major histocompatibility complex, class II, DQ alpha 1)
- MPHOSPH6 (M-phase phosphoprotein 6)
- TLE3 (TLE family member 3, transcriptional corepressor)
- SMAD1 (SMAD family member 1)
- TLE2 (TLE family member 2, transcriptional corepressor)
- CAMK2D (calcium/calmodulin dependent protein kinase II delta)
- HDAC3 (histone deacetylase 3)
- WDR82 (WD repeat domain 82)
- TK1 (thymidine kinase 1)
- RELA (RELA proto-oncogene, NF-kB subunit)
- TMSB4X (thymosin beta 4 X-linked)
- PROP1 (PROP paired-like homeobox 1)
- EED (embryonic ectoderm development)
- H4C6 (H4 clustered histone 6)
- CTNNB1 (catenin beta 1)
- PSMD11 (proteasome 26S subunit, non-ATPase 11)
- NKX2-5 (NK2 homeobox 5)
- TLX3 (T cell leukemia homeobox 3)
- MORF4L2 (mortality factor 4 like 2)
- NOD2 (nucleotide binding oligomerization domain containing 2)
- BCL2L1 (BCL2 like 1)
- HDAC1 (histone deacetylase 1)
- FOXG1 (forkhead box G1)
- POLE2 (DNA polymerase epsilon 2, accessory subunit)
- PFN1 (profilin 1)
- ESRRG (estrogen related receptor gamma)
- SAT1 (spermidine/spermine N1-acetyltransferase 1)
- TCF4 (transcription factor 4)
- RCC1 (regulator of chromosome condensation 1)
- SMARCA2 (SWI/SNF related BAF chromatin remodeling complex subunit ATPase 2)
- SMARCA5 (SNF2 related chromatin remodeling ATPase 5)
- TCF7L1 (transcription factor 7 like 1)
- KDM6A (lysine demethylase 6A)
- SNRPG (small nuclear ribonucleoprotein polypeptide G)
- FOXA2 (forkhead box A2)
- SIX6 (SIX homeobox 6)
- KIAA0408 (KIAA0408)
- SIX3 (SIX homeobox 3)
- HDAC2 (histone deacetylase 2)
- XIAP (X-linked inhibitor of apoptosis)
- SSX2 (SSX family member 2)
- NUDT21 (nudix hydrolase 21)
- CCNB1 (cyclin B1)
- DAZAP2 (DAZ associated protein 2)
- SERPINB9 (serpin family B member 9)
- RNF10 (ring finger protein 10)
- CSNK2A1 (casein kinase 2 alpha 1)
- SIX2 (SIX homeobox 2)
- BARHL1 (BarH like homeobox 1)
- FOXA3 (forkhead box A3)
- TLX2 (T cell leukemia homeobox 2)
- BTBD2 (BTB domain containing 2)
- SMN2 (survival of motor neuron 2, centromeric)
- RUNX3 (RUNX family transcription factor 3)
- DLEU1 (deleted in lymphocytic leukemia 1)
- ARL4D (ARF like GTPase 4D)
- HIPK2 (homeodomain interacting protein kinase 2)
- RPA2 (replication protein A2)
- SMAD4 (SMAD family member 4)
- HMGB1 (high mobility group box 1)
- ERH (ERH mRNA splicing and mitosis factor)
- ANXA7 (annexin A7)
- RUNX1 (RUNX family transcription factor 1)
- UBTF (upstream binding transcription factor)
- TLE5 (TLE family member 5, transcriptional modulator)
- SS18 (SS18 subunit of BAF chromatin remodeling complex)
- RUNX2 (RUNX family transcription factor 2)
- SMU1 (SMU1 DNA replication regulator and spliceosomal factor)
- EIF2S2 (eukaryotic translation initiation factor 2 subunit beta)
- HES1 (hes family bHLH transcription factor 1)
- CDKN1A (cyclin dependent kinase inhibitor 1A)
- HESX1 (HESX homeobox 1)
- ATF2 (activating transcription factor 2)
- TCF3 (transcription factor 3)
- UTY (ubiquitously transcribed tetratricopeptide repeat containing, Y-linked)
- CCL18 (C-C motif chemokine ligand 18)
- MSX2 (msh homeobox 2)
- HSPE1 (heat shock protein family E (Hsp10) member 1)
- GRWD1 (glutamate rich WD repeat containing 1)
- CUL4B (cullin 4B)
- PAX9 (paired box 9)
- DDB1 (damage specific DNA binding protein 1)
- CRCT1 (cysteine rich C-terminal 1)
- CELF3 (CUGBP Elav-like family member 3)
- GADD45A (growth arrest and DNA damage inducible alpha)
- MSX1 (msh homeobox 1)
- VHL (von Hippel-Lindau tumor suppressor)
- CSNK2B (casein kinase 2 beta)
- HHEX (hematopoietically expressed homeobox)
- LEF1 (lymphoid enhancer binding factor 1)
- UBC (ubiquitin C)

Gene set: TLE1
transducin-like enhancer of split 1 (E(sp1) homolog, Drosophila).  (NCBI Entrez Gene Database, 7088)
Link: http://www.ncbi.nlm.nih.gov/gene/7088
